Gene list: behaviour
Species: Homo sapiens
Database: Harmonizome dataset GeneRIF Biological Term Annotations
Description: The internally coordinated responses (actions or inactions) of whole living organisms (individuals or groups) to internal or external stimuli. (Gene Ontology, GO_0007610)
Set type: biological term
Association: gene-biological term associations from literature-supported statements describing functions of genes
Measurement: association by literature curation

Genes (178):
ALK, ANPEP, MAPT, MUC1, TP53BP1, MAPK1, NES, TPH1, HTR2A, PYY, MMP9, LSAMP, TNC, CXCR2, CA9, NPSR1, CRHBP, ELAVL1, CEACAM1, MAOA, KCNG4, BECN1, HSPA4, MS4A1, NME1,
ERBB2, BSCL2, MTHFR, BAG3, GDF9, MKI67, POU5F1, IL1B, CASQ2, UCHL1, CLOCK, CTNNB1, PLAU, PTPN2, MIR26B, CDH3, MMP1, MDM2, TTN, ARID1B, COMT, DRD2, IL1A, SMARCB1, PCDH10,
CD44, TLR2, MAPK3, PGF, PRKAB1, HIPK1, ACE, CITED4, CDKN2A, SELP, EN2, MYH10, CYP2A6, EGFR, ITGB6, PLAUR, BIRC5, SCN9A, RASSF5, NGF, CYP19A1, SERPINA12, BRCA2, MUC6, CENPF,
BCHE, HTR1A, LEF1, VEGFA, APP, ALCAM, TCF7L2, WT1, ACTA2, CDH2, PECAM1, HSPB1, CRHR2, PRNP, BCL2, AMELX, CHCHD4, APEX1, HSPA5, JAK2, FSCN1, ADIPOQ, LDHA, MMP8, CLIC1,
TYK2, MTSS1, FGF2, EPHB4, RPSA, CRP, FN1, CDH1, MMP3, SERPINE1, SLC6A4, TFE3, PARD3, PCDH17, PTEN, CXCL8, NPTN, HIF1A, CD82, PTGS2, TNFSF13B, MYC, OXTR, BDNF, CLU,
IL6R, GPER1, NMB, DMD, ACTN1, ID1, TNK2, LEP, AVPR1A, RET, AKR1B10, EZH2, TP53, MMP28, PTPN1, RASSF1, IDO1, MTDH, ALB, HSP90B1, ALDH1A1, NET1, GABRG2, SDC4, BACE2,
TH, MMP13, CLN5, CCN2, CCKBR, GRIN2B, EZR, ENG, PCDH8, TMA7, PROM1, PRND, TGFBR2, NOD2, RTN4R, DICER1, GCG, ZBTB7A, EGF, VHL, CD34, BCL6, CHAF1B, PER2, MAOB,
PRKAA1, HSPA1A, FABP7
